sinusitis
Caenorhabditis elegans, Alliance of Genome Resources disease annotations

A paranasal sinus disease involving inflammation of the paranasal sinuses resulting from bacterial, fungal, viral infection, allergic or autoimmune issues. Symptoms can include fever, weakness, fatigue, cough and congestion. There may also be mucus drainage in the back of the throat, called postnasal drip.

Identifier: DOID:0050127
Synonyms: Sinusitides
Parent terms: is a paranasal sinus disease; is a Inflammation; is a Respiratory Tract Infections
Child terms with annotated genes: maxillary sinusitis (1)
Evidence codes: IEA electronic annotation

Associated genes (3):
- K03B8.6 (uncharacterized protein): marker via orthology, IEA based on MMP9 (Hsa)
- pvf-1 (Platelet-derived growth factor (PDGF) family profile domain-containing protein): marker via orthology, IEA based on PDGFB (Hsa)
- cht-1 (putative endochitinase): marker via orthology, IEA based on CHIA (Hsa)

Further genes annotated to more specific terms (1):
- pik-1 (Pelle-like serine/threonine-protein kinase pik-1)
